GO term: ubiquitin ligase inhibitor activity
Species: Danio rerio
Database: Gene Ontology annotations
Description: Binds to and stops, prevents or reduces the activity of a ubiquitin ligase.
Identifier: GO:1990948
Parent terms: is a ubiquitin-protein transferase inhibitor activity
Aspect: molecular function
Evidence codes: IBA biological aspect of ancestor; ISS sequence or structural similarity

Genes annotated directly (2):
- fbxo5 (F-box protein 5): enables, ISS; IBA
- fbxo43 (F-box protein 43): enables, IBA
